GO term: extracellular exosome
Species: Arabidopsis thaliana
Database: Gene Ontology annotations
Description: A vesicle that is released into the extracellular region by fusion of the limiting endosomal membrane of a multivesicular body with the plasma membrane. Extracellular exosomes, also simply called exosomes, have a diameter of about 40-100 nm.
Identifier: GO:0070062
Synonyms: exosome; extracellular vesicular exosome
Parent terms: is a extracellular vesicle
Aspect: cellular component
Evidence codes: IDA direct assay

Genes annotated directly (13):
- EXO70E2 (exocyst subunit exo70 family protein E2): located in, IDA PMID:21193573
- EXO70A1 (exocyst subunit exo70 family protein A1): located in, IDA PMID:21193573
- EXO70B1 (exocyst subunit exo70 family protein B1): located in, IDA PMID:21193573
- SEC5A (exocyst complex component sec5): located in, IDA PMID:24307681
- SAM-2 (S-adenosylmethionine synthetase 2): located in, IDA PMID:21193573
- SEC6 (SEC6): located in, IDA PMID:24307681
- SEC15B (exocyst complex component sec15B): located in, IDA PMID:24307681
- SEC8 (subunit of exocyst complex 8): located in, IDA PMID:24307681
- SEC3A (exocyst complex component sec3A): located in, IDA PMID:24307681
- TET8 (tetraspanin8): located in, IDA PMID:37950906
- SEC10b: located in, IDA PMID:24307681
- EXO70B2 (exocyst subunit exo70 family protein B2): located in, IDA PMID:21193573
- SEC10 (exocyst complex component sec10): located in, IDA PMID:24307681
